fatty-acyl-CoA synthase activity
Saccharomyces cerevisiae S288C, Gene Ontology annotations

Catalysis of the reaction: acetyl-CoA + n malonyl-CoA + 2n NADH + 2n NADPH + 4n H+ = a long-chain acyl-CoA + n CoA + n CO2 + 2n NAD+ + 2n NADP+.

Identifier: GO:0004321
Synonyms: fatty acyl CoA synthase activity
Parent terms: is a acyltransferase activity, transferring groups other than amino-acyl groups
Aspect: molecular function
Evidence codes: IDA direct assay; IEA electronic annotation; RCA reviewed computational analysis

Genes annotated directly (2):
- FAS2 (trifunctional fatty acid synthase subunit FAS2): contributes to, RCA (part of fatty acid biosynthetic process; occurs in cytosol; has input hydron; has input acetyl-CoA(4-); has input malonyl-CoA(5-)) | enables, IEA
- FAS1 (tetrafunctional fatty acid synthase subunit FAS1): contributes to, RCA (part of fatty acid biosynthetic process; occurs in cytosol; has input hydron; has input acetyl-CoA(4-); has input malonyl-CoA(5-)) | enables, IEA; RCA (part of fatty acid elongation; occurs in cytosol; has input hydron; has input acyl-[acyl-carrier protein]; has input NADPH(4-)); RCA (part of fatty acid biosynthetic process; occurs in cytosol; has input information biomacromolecule; has input coenzyme A(4-); has output information biomacromolecule); RCA (part of fatty acid biosynthetic process; occurs in cytosol; has input coenzyme A(4-); has input 3-Oxostearoyl-[acp]; has output information biomacromolecule); 1 more

Complexes and other annotated entities (1):
- Fatty-acyl-CoA synthase: enables, IDA PMID:19679086; RCA (part of fatty acid biosynthetic process; occurs in cytosol; has input hydron; has input acetyl-CoA(4-); has input malonyl-CoA(5-))
